# glutamate receptor binding

Organism: Homo sapiens
Source: Harmonizome dataset GO Molecular Function Annotations 2025
Set type: molecular function
Association: gene-molecular function associations from curated gene annotations
Measurement: association by literature curation

Interacting selectively and non-covalently with a glutamate receptor. (Gene Ontology, GO_0035254)

Genes (22):
IGSF11, AKAP5, HOMER3, SHANK1, SQSTM1, HIP1, SHISA6, NETO1, LLGL1, NSF, NETO2, SHISA7, DLG1, SHANK2, MPP3, HOMER1, HOMER2, SHANK3, SYNDIG1, CAMK2A, MPP2, GNAS

Link: http://amigo.geneontology.org/amigo/term/GO:0035254
